INDIRUBIN-3'-MONOXIME
Homo sapiens, DSigDB

Evidence: ChEMBL activity

Targets (14):
- CYP2D6 (cytochrome P450 family 2 subfamily D member 6 (gene/pseudogene)): Potency 31622.8 nM
- EHMT2 (euchromatic histone lysine methyltransferase 2): Potency 8912.5 nM
- NPC1 (NPC intracellular cholesterol transporter 1): Potency 4610.9 nM
- CBX1 (chromobox 1): Potency 3981.1 nM
- MPHOSPH8 (M-phase phosphoprotein 8): Potency 6309.6 nM; Potency 7519.3 nM
- PKM (pyruvate kinase M1/2): Potency 12589.3 nM
- HTT (huntingtin): Potency 1412.5 nM; Potency 631.0 nM
- SMN1; SMN2: Potency 14125.4 nM; Potency 12589.3 nM
- MAPK1 (mitogen-activated protein kinase 1): Potency 10000.0 nM
- MAPT (microtubule associated protein tau): Potency 15848.9 nM; Potency 10000.0 nM; Potency 3548.1 nM; Potency 2818.4 nM
- CYP3A4 (cytochrome P450 family 3 subfamily A member 4): AC50 7943.28 nM; Potency 7943.3 nM
- TP53 (tumor protein p53): Potency 25118.9 nM
- CYP1A2 (cytochrome P450 family 1 subfamily A member 2): AC50 31.62 nM
- CYP2C19 (cytochrome P450 family 2 subfamily C member 19): Potency 6309.6 nM
